Gene set: DNA conformation change (GO:0071103)
Species: Danio rerio
Database: FishEnrichr library GO Biological Process 2018
Set type: genes annotated to a Gene Ontology biological process

Genes (9):
- ercc3 (ERCC excision repair 3, TFIIH core complex helicase subunit)
- top1a (DNA topoisomerase Ia)
- top1b (DNA topoisomerase Ib)
- top1mt (DNA topoisomerase I mitochondrial)
- top2a (DNA topoisomerase II alpha)
- top2b (DNA topoisomerase II beta)
- top3a (DNA topoisomerase III alpha)
- top3b (DNA topoisomerase III beta)
- zgc:173742 (zgc:173742)
